Organism: Mus musculus
Source: Mouse Genome Informatics, Mammalian Phenotype annotations of single-gene genotypes

Genes whose perturbation gives this phenotype (3):
- Vcam1 (vascular cell adhesion molecule 1): Vcam1<tm1Roml>/Vcam1<tm1Roml> PMID:7587631
- Cdnf (cerebral dopamine neurotrophic factor): Cdnf<tm1Uhb>/Cdnf<tm1Uhb> PMID:31783118
- Dad1 (defender against cell death 1): Dad1<tm1Wnt>/Dad1<tm1Wnt> PMID:10720432

Phenotype: hydropic allantois
excessive accumulation of fluid within the allantoic sac
Identifier: MP:0012299
Synonyms: hydrallantois; hydroponic allantois; hydrops of allantois
Parent terms: is a abnormal allantois morphology; is a abnormal fluid regulation
